# adult male pheromone-sensing neuron of leg

Organism: Drosophila melanogaster
Source: Alliance of Genome Resources curated wild-type expression

Adult gustatory neuron of the leg that detects male pheromones (Thistle et al., 2012; Kallman et al., 2015). It can be distinguished from female pheromone-detecting cells based on its lack of expression of ppk25 (Kallman et al., 2015). Some of these cells project to the subesophageal zone (Kallman et al., 2015).

Genes expressed here (1):
- ppk23 (pickpocket 23): (adult stage, in situ reporter) PMID:26568316

Identifier: FBbt:00052300
Synonyms: leg PPK23+ PPK25- neuron; M cell of leg
Parent terms: is a adult pheromone-sensing neuron of leg
